Gene list: TERPYRIDINE
Species: Homo sapiens
Database: Harmonizome dataset DGIdb Drug Targets 2026
Link: https://dgidb.org/results?searchType=drug&searchTerms=TERPYRIDINE
Set type: drug
Association: protein-drug associations by data aggregation and curation
Measurement: association by data aggregation

Genes (8):
CCR1, ALPI, ALPG, ALPL, HSP90AA1, BAZ2B, KDM4A, TP53
